Organism: Xenopus tropicalis
Source: Gene Ontology annotations
Aspect: cellular component
Evidence codes: IBA biological aspect of ancestor; IEA electronic annotation; ISS sequence or structural similarity

Genes annotated directly (5):
- gpr161 (G protein-coupled receptor 161): is active in, ISS; IBA
- relch (RAB11 binding and LisH): located in, ISS; IEA | is active in, IBA
- slc9b2 (solute carrier family 9 member B2): located in, ISS
- vps51 (VPS51 GARP complex subunit): located in, ISS; IEA
- washc1 (WASH complex subunit 1): located in, ISS | is active in, IBA

Genes annotated directly: located in, IEA (23):
dnm2 sgk3 kcnk1 bace1 rnf11 rab11a amotl2 rabgef1 kcnk6 itsn1 micall1 arhgap44 rabep1 kcnk7 tmem230 optn baiap3 micall2 lamp5 unc13d vps53 dnm1 gper1

Genes annotated directly: located in, IEA | is active in, IBA (6):
pheta1 pheta2 rab14 atp11a atp11c entr1

Genes annotated directly: is active in, IBA (22):
slc9a6, plekhj1, rab11b, dennd6b, rab10, slc9a7, cd22, fchsd2, rab10l, slc9a9, rep15, dennd6a, rab11fip5, rab25, LOC101732662, fchsd1, rab4b, plekha3, atp11b, rab11b.2, meltf, depdc5

Further genes annotated to more specific terms (45):
abcb11.2, abhd17a, abhd17b, abhd17c, arf6, arf6.2, atg9a, atp13a3, cftr, ehd1, ehd2, ehd3, ehd4, herpud2, inpp4a, lztr1, nsg1, ntrk1, pacsin2, pdlim4, rab11fip1, rab11fip2, rab11fip3, rab11fip4, rab11fip4l,
rab12, rab13, rap2a, rap2b, rap2c, scamp1, scamp3, scamp5, scamp5.2, slc1a1, slc31a1, slc39a4, slc9a3, slc9a5, sorcs2, sorl1, stx12, tpcn1, vps50, zfyve27

GO term: recycling endosome
An organelle consisting of a network of tubules that functions in targeting molecules, such as receptors transporters and lipids, to the plasma membrane.
Identifier: GO:0055037
Synonyms: endosomal recycling compartment
Parent terms: is a endosome
Child terms with annotated genes: recycling endosome membrane (57); postsynaptic recycling endosome (2); EARP complex (2)
